Organism: Homo sapiens
Source: ChEA3 tissue library, ovary
Content: genes co-expressed with the factor in samples of this tissue

Co-expressed genes (300):
TELO2, INTS1, CHTF18, ZNF598, PIGQ, TSC2, WDR24, PKD1P1, RHBDL1, UNKL, WDR6, MAPK8IP3, CLCN7, NELFB, TTYH3, DNAAF5, RAB40C, NAA60, ARMC5, PTPN23, GPSM1, PKD1P6, PHRF1, GLIS2, GPR137,
LLGL1, VASN, MED16, NEURL4, BRAT1, LRPAP1, TMEM259, NTN3, CCDC78, ARFGAP1, FAAP100, RAB11B, RPTOR, ADGRA2, DDX54, INPP5E, ZNF786, NOTCH3, ULK1, TCF3, MLST8, TEDC1, RP11-1212A22.1, ATP13A1, KATNB1,
HCFC1, CAPN10, TNRC18, UBALD1, FLRT1, UBE2O, B4GALNT4, RTN4R, C1orf159, SCARF2, ARHGEF17, DVL3, MIB2, SH3GL1, PDZD4, MAMDC4, CACTIN, GTPBP6, NOTCH1, TBL3, EME2, FOXP4, ZNF703, TMEM201, CROCC,
TRMT61A, FUS, TCEA2, LRRTM1, FOXO3B, ATN1, PCNX3, AL034550.1, PRKAR1B, MAP1S, KDM4B, NRXN2, BTBD2, AMDHD2, NCOR2, FGFR1, FLYWCH1, RUSF1, PNPLA6, SNHG33, DUS3L, SCAP, POLD1, CCDC71, TLE5,
WDR90, CEP131, MAFIP, FAM171A2, BAIAP3, ABCA2, RFX1, ZBTB12, TEDC2, SLC4A2, XAB2, RBMXL3, GPR162, ADAMTS10, SPSB3, CASKIN2, BCL9L, LONP1, VPS51, REXO1, ANAPC2, LDB1, ARHGAP39, LRRC4B, RNH1,
KIAA2013, CICP14, ABHD16B, GET4, ZNF282, NTHL1, CORO1B, NPHP4, CTBP1, JMJD8, NISCH, EFEMP2, HS6ST1P1, ROR2, TRAPPC5, MGRN1, SGSH, ALX4, CD276, TMEM132E, MCM2, ZNF205, ARFRP1, RXRA, SSPOP,
ABHD8, IDUA, CD248, NT5DC2, NPRL3, TRMT1, FBXL19, ASPNAT, CASKIN1, C1QL4, FOXD4, FZD2, DNASE1L2, PCDH8, WFS1, PITPNM1, JMJD4, LTBP4, TAF1C, KCNH2, CLIP3, CNNM3, RTEL1-TNFRSF6B, ERF, KEAP1,
HDAC5, DGKQ, ISYNA1, GNPTG, CSPG4P10, FBXW5, RNF26, NCDN, SBF1, PGAP3, TSSC4, KRABD3, KLHL21, PRSS53, WDR86, POLG, PTOV1, ARHGEF40, AP2A2, CORO7, SCRN2, TNK2, OAF, ELOA3P, RP13-608F4.5,
GPRC5B, RP11-274B21.3, ARX, TMEM39B, RP13-395E19.2, DMWD, RABL6, TMEM175, GOLGA2P7, NGFR, HDAC10, KCNJ12, MOB2, CRAMP1, MAG, ECI1, GPER1, RHBDD3, RAD9A, LRP3, SNRNP70, GLI4, AHDC1, SLC38A10, DDX12P,
FASN, PLXND1, FGFRL1, DVL1, DDX41, KCP, WIZ, GRK1, IKBKG, ZNF316, NUDT16L1, CHMP1A, BRD4, ZNF618, ZBTB45P1, GPR20, CSK, ADGRL1, DGKZ, GLI2, SCRIB, BCKDK, SV2B, ACAP3, GDF5,
PTPRS, IP6K1, VWF, NOSIP, SLC66A1, ESPNL, WASH2P, SEMA3G, AC012358.4, PGAP6, PEX10, RNF126, ADAMTS7, TRIL, IRF2BPL, HRAS, ALDH16A1, SLIT1, TRAPPC12, BCAR1, TPPP, CTDSP1, BRF1, NPEPL1, RTL8C,
PREX1, ADRA1D, TMEM132A, DENND4B, FOXD4L1, TBCD, TRAF7, TUBGCP2, MEX3D, ZNF628, MYO9B, C1QTNF4, CIAO3, LRRC14, SNX21, DTX1, FZR1, CHPF, TYK2, DPYSL4, ARRDC1, FBXL14, ZNF668, CHERP, CYP26B1

Transcription factor: E4F1 (E4F transcription factor 1)
